# Breast_Chinnaiyan06_71genes_saha

Organism: Homo sapiens
Source: GeneSigDB
Tissue: Breast
Study organism: Human
Platform: Custom cDNA Array
Source paper: PMID 16152586, Table11

Table I. Consolidated List of Genes Demonstrating Significant Up-Regulation (>1.75) or Down-Regulation (<0.5) in the DU145 Cell Line Following 12 or 24 hr Exposure to Saha (1.0 M)

Genes (14):
- BCL2 (BCL2 apoptosis regulator)
- CALM1 (calmodulin 1)
- CASP8 (caspase 8)
- DEK (DEK proto-oncogene)
- DR1 (down-regulator of transcription 1)
- EGFR (epidermal growth factor receptor)
- EPHA1 (EPH receptor A1)
- ERBB2 (erb-b2 receptor tyrosine kinase 2)
- NRAS (NRAS proto-oncogene, GTPase)
- RAB31 (RAB31, member RAS oncogene family)
- RAB34 (RAB34, member RAS oncogene family)
- RAB6A (RAB6A, member RAS oncogene family)
- RAD21 (RAD21 cohesin complex component)
- SUMO1 (small ubiquitin like modifier 1)
